microRNA set: RP11-503C24.2
Species: Homo sapiens
Database: miEAA, NPInter precursor

microRNAs (1):
hsa-mir-206
